Transcription factor: sd (scalloped)
Species: Drosophila melanogaster
Database: TFLink, small- and large-scale evidence

Targets (38):
- salm (spalt major)
- Rnf11 (Ring finger protein 11)
- Crk (Crk oncogene)
- Zyx (Zyxin)
- anne (anne boleyn)
- ct (cut)
- 4E-T (eIF4E-Transporter)
- Asator (asator)
- toy (twin of eyeless)
- myo (myoglianin)
- CaMKII (Calcium/calmodulin-dependent protein kinase II)
- PlexB (Plexin B)
- Arf4 (ADP ribosylation factor 4)
- ey (eyeless)
- RpS3A (Ribosomal protein S3A)
- Sox102F (Sox102F)
- Slip1 (SLo interacting protein 1)
- gw (gawky)
- apolpp (apolipophorin)
- CG31998 (uncharacterized protein)
- kni (knirps)
- CG31998-RA
- vg (vestigial)
- pan (pangolin)
- Dyrk3 (Dual-specificity tyrosine phosphorylation-regulated kinase 3)
- CG32016-RC
- Ank (Ankyrin)
- Cals (Calsyntenin)
- Zip102B (Zinc/iron regulated transporter-related protein 102B)
- PIP4K (Phosphatidylinositol 5-phosphate 4-kinase)
- Actbeta (Activin-beta)
- bs (blistered)
- Rad23 (Rad23)
- Cadps (Calcium-dependent secretion activator)
- ND-49 (NADH dehydrogenase (ubiquinone) 49 kDa subunit)
- MED26 (Mediator complex subunit 26)
- Arl4 (ADP ribosylation factor-like 4)
- Ephrin (ephrin)
